oligopeptide binding
Danio rerio, Gene Ontology annotations

Binding to an oligopeptide.

Identifier: GO:1900750
Synonyms: oligopeptides binding
Parent terms: is a binding
Child terms with annotated genes: glutathione binding (1)
Aspect: molecular function
Evidence codes: ISS sequence or structural similarity

Genes annotated directly (1):
- nod1 (nucleotide-binding oligomerization domain containing 1): enables, ISS PMID:25137227

Further genes annotated to more specific terms (1):
lancl1
